# Novel Jun-Dmp1 Pathway

Organism: Mus musculus
Source: miEAA, miRPathDB WikiPathways mature

microRNAs (3):
- mmu-miR-138-5p
- mmu-miR-155-5p
- mmu-miR-16-5p
